Organism: Homo sapiens
Source: ChEA3 tissue library, circulatory
Content: genes co-expressed with the factor in samples of this tissue

Co-expressed genes (300):
SRRM2, KMT2D, KMT2B, FAM193A, NCOR2, MGRN1, GTPBP1, RAI1, CREBBP, PITPNM2, UNK, PHF12, DENND4B, MARK2, EPS15L1, NCOA6, EP400, RERE, BAZ2A, ZC3H3, FBRS, CRTC3, MAML1, CRAMP1, POM121,
ZNF142, MRTFA, MAU2, SRCAP, SETD1B, EP300, GPATCH8, PRRC2A, CLEC16A, CCDC97, POM121C, MTSS2, NAA60, NLGN3, RPTOR, PRRC2B, PML, POLM, BAHCC1, ARHGAP23, SETD1A, ATG2A, PHF8, PI4KA, ATN1,
PTPN23, EIF4ENIF1, SPEN, ZNF316, TNRC18, GAK, EPN2, ZDHHC11, PRMT2IP, ZNF385A, BAHD1, LRCH4, CPSF7, CAPN15, RP11-384K6.6, ZNF512B, RIPOR1, RP11-206L10.2, DOT1L, CNOT3, MED15, PRR12, SEC16A, SYMPK, AC141586.5,
SLC12A7, CRTC2, CSNK1D, IQSEC1, ATXN2L, LRSAM1, RUBCN, ZXDC, SIN3B, UNKL, AOC2, STRN4, ZFP41, BRPF3, MLXIP, BICRA, ZNF319, CHERP, MEF2D, TBC1D10B, SMG7, RAPGEFL1, PPP1R13B, ATXN1L, ARID1A,
SAP130, CASKIN2, MED25, PPP6R1, ZYX, PXN, SCAF1, SF1, PEAR1, TICAM1, DUSP8, FAM186B, TBKBP1, CC2D1A, KLHL29, AGAP6, RIN3, HGFAC, MVB12B, ZNF628, SKI, CAMTA2, MADD, TFEB, PLCH2,
KCTD13, CLASRP, NR1D1, NCKAP5L, AP5Z1, INF2, MARK4, PLCD4, BCAN, GRINA, MNT, FHIP2B, ZSWIM8, RELA, PNPLA2, PPP1R12C, CLDN15, BCORL1, NDOR1, MLLT6, MAP2K5, EPHA2, AP5B1, RAVER1, GP1BA,
YJEFN3, AC005077.14, KDM4B, ARHGAP39, CEP170B, PYY2, GSK3A, ENG, ULK1, SAMD4B, SCMH1, CIC, CICP14, N4BP1, LTB4R2, GDF15, DNAH1, STRADA, RANBP10, SCAMP4, MAP4, HECTD4, DNM2, PRKXP1, ZNF777,
NAPA, CDC42EP1, RHOBTB2, UNC5CL, KDM2A, RARA, PRCC, TOM1L2, PCGF2, PARP6, ANO7L1, CEP104, ALS2CL, MBD6, MIER2, TECPR2, NPLOC4, USP36, WIZ, WDR81, PER1, PCNX3, NUTM2D, AC255361.1, MECP2,
PPAN-P2RY11, TECTA, ZNF335, EEFSEC, REXO1, CIZ1, UBQLN4, DPP9, HSF1, ADAR, AMBRA1, PKD1P6, RNF44, C2CD2L, COL27A1, ZNF384, SMG6, PRDM2, ATP13A1, C17orf100, SLC9A1, RP11-460E7.8, CHKB-CPT1B, MROH1, PATL1,
ZZEF1, ZMIZ2, ARHGEF1, PPRC1, GOLGA8K, FBRSL1, TSC2, KRTAP5-2, PLEKHA6, ZNF598, ATXN2, RP11-250H24.2, DMPK, TTLL11, SURF6, GTF2IRD1, FOXP4, MAP3K10, ANKFY1, MAP2K7, RBM33, OVGP1, METTL25B, SUPT6H, TRRAP,
TRIM14, AP3D1, LAMA5, DPH7, RP4-816N1.8, ZNF865, SLX4, GABRR2, SPPL2B, CBARP, RP11-330H6.5, NHLH1, EPN1, CEL, ELF4, MAPK7, MDC1, BAG6, DUSP8P5, INPP5J, FHL3, PDPK2P, UBR4, NPHP4, BCL9L,
C19orf47, HIRA, THEMIS2, SNAPC4, CCDC154, ZFAND3, MAN2A2, PRKD2, TFE3, DPY19L2P3, CLCN7, HDAC7, FRS3, DENND1A, TRIM62, LLNLR-304A6.2, RTEL1-TNFRSF6B, VPS37C, SUGP2, STX1A, STX16, CACNA2D4, ZC3H18, PHC1P1, ACIN1

Transcription factor: ZNF592 (zinc finger protein 592)
